Term: white adipose tissue
Species: Sus scrofa
Database: TISSUES (Jensen lab), knowledge channel; confidence from 1 to 5
Description: The adipose tissue comprising the bulk of the body fat.
Identifier: BTO:0001456
Parent terms: is a adipose tissue
Aspect: BrendaTissueOBO

Genes annotated directly: confidence 4, UniProtKB-RC (4):
UCP2, UCP3, LEP, ANGPTL4
